D-Glyceric Acidura
Rattus norvegicus, PathWhiz, Enrichment Map gene sets

Identifier: PW000505
Note: members projected from human orthologs

Genes (10):
- Agpat1 (1-acylglycerol-3-phosphate O-acyltransferase 1)
- Akr1b1 (aldo-keto reductase family 1 member B1)
- Aldh3a1 (aldehyde dehydrogenase 3 family, member A1)
- Gpam (glycerol-3-phosphate acyltransferase, mitochondrial)
- Gpd1 (glycerol-3-phosphate dehydrogenase 1)
- Gpd2 (glycerol-3-phosphate dehydrogenase 2)
- Lipc (lipase C, hepatic type)
- Lpl (lipoprotein lipase)
- Plpp1 (phospholipid phosphatase 1)
- Plpp2 (phospholipid phosphatase 2)
